Organism: Homo sapiens
Source: ChEA3 tissue library, brain
Content: genes co-expressed with the factor in samples of this tissue

Co-expressed genes (300):
NMNAT1P4, TAS1R2, NCOA2, OR51H1, PTGDR, NDUFA9P1, RP11-114M5.1, OCLN, EEF1A1P39, ZNF561, LGALS2, BRAP, RP11-145A3.4, CTD-2542C24.14, DCAF16, RUMY2, BNIP3P40, HSPA9, RP11-169K19.1, NLRX1, LDLRAD1, MIDEAS, ASH1L, CTD-2165H16.3, TRMT10A,
NFKB1, TMEM243, YWHAQP5, RSL24D1P8, CIMAP1A, KRT43P, AC011406.2, HSPD1, TRA2B, ANGPT4, UBE2T, RP11-216F5.1, RP11-266L9.1, GOLGA8R, TOMM22, SRP72, TNPO1P1, AC005086.2, CCT5, TCF23, FAM9C, NANOGNB, CYP2C58P, SKA2, HNRNPR,
GSDMC, CNTRL, TRIM45, PLIN5, NASP, MCM7, CTD-2521M24.4, DCUN1D2, CYLC2, RP11-313C15.2, SMU1, ZNF738, CTD-2269E23.2, CH17-5A7.1, CTD-2515C13.1, ORC6, LAIR1, MARCKSL1P1, CENPU, SH2D3A, NIBAN3, RP11-326L17.1, WDFY1, CTB-50L17.2, IL10,
CYB561A3, PIGR, RAN, UBIAD1, HNRNPA1, GTSE1, TFDP2, CUL4A, LSM8, SRSF10, RP11-449H3.3, RP11-490K7.4, MIS18A, NOSTRIN, CH507-42P11.2, AC016577.1, AP4M1, KRT8P33, HJURP, HNRNPA2B1, NPM1P41, RP11-44F14.1, NCAPD3, RP11-9L18.2, CHD7,
IKZF3, ZNF286A, HMGB2, METTL8, PCLAF, ZNF600, OR8I2, HAMP, DHODH, DTYMK, TUBGCP4, CHEK1, RP11-567B20.2, MRPS6, SULT1A1, C16orf95, SPIB, ZFP36L2, HYPK, HELLS, ZNF826P, MYO1F, BIRC5, SMC3, RP11-59H7.1,
CCDC38, NANOG, ZWINT, ZNF814, IFRD1, RP4-814D15.2, ZNF843, SSU72, CHEK2, CCNB1IP1, PRSS27, PTBP1, HNRNPH3, SUV39H2, FUT2, PROX2, TPX2, POM121L7P, MORF4L2P1, TSACC, AFG1L, RNF207, DAGLB, AC009965.1, LCE1B,
RP11-402K9.1, TOX3, UHRF1, ODAPH, REXO1L11P, KCTD6, CES1P1, TRIM73, ZNF433, DDX27, MTFMT, RP1-76C18.1, NUSAP1, DHFR, RP11-364B6.2, DNAJC25-GNG10, HAUS5, OLA1P2, RP11-849H4.2, KLRK1, NMNAT1, MAGOHB, RPL35AP23, C4BPAP2, PPIA,
ART4, SPC24, ICOS, CYP27C1, ZBTB8A, RP11-119H12.1, PRR11, PDRG1, RP11-648O15.1, TRIM61, DECR2, KCNK17, PMM2, TREX2, RP11-678L1.1, C20orf144, XRN2, EIF3EP2, RP11-432B6.1, WDR93, CLEC2D, NOP58, DNA2, RP11-548K12.2, CKS1B,
GLI3, TTL, SNRPD2, RPL12P38, DIAPH3, CKS2, MGME1, PPP1R13L, CENPV, KRT8P21, SMN1, NPIPA8, TSPAN10, MEIOC, INGX, MPLKIP, MPHOSPH6, TM4SF20, RP5-1009N12.1, ATP6V0D2, ZNF793, OR51K1P, HNRNPF, MOCOS, LRRC37BP1,
G3BP1, SRSF7, CSE1L, SLF1, MEFV, ENOSF1, HSP90AA1, PABPC1, HNRNPD, ZNF554, HAUS8, TXNP3, RBMX, NLRC3, BRD3, BCCIP, GJC1, SUMO4, ZNF100, PIWIL3, SFXN2, RP11-532L16.1, DNAJC2, CD320, RP11-347J14.4,
KCNA6, HUS1, MRPL57, TRIM6, PSMA3, CMTM3, POLR1G, RPL5, SERBP1, ARHGAP11B, GGTLC2, TNFAIP8, ADSL, THRAP3, PDE4C, TNFRSF9, SKA1, TICRR, TYMS, ZNF726, EIF3M, DBR1, TRIM31, TRIM59, KIF23,
POLR1A, SLC12A1, AC010287.1, DKC1, SLC29A4, CEP63, UBE2I, ZNF557, PSMC5, RFC5, CIMIP2A, RBM8A, RP5-1000K24.2, ZNF500, PEAK3, RP11-252A24.2, TGIF2, SPN, FAM197Y7, UBE2C, UPK1B, LRRD1, HMGN3, KCTD19, LRRC37A9P

Transcription factor: AKAP8 (A-kinase anchoring protein 8)
